Organism: Macaca mulatta
Source: Gene Ontology annotations
Aspect: biological process
Evidence codes: IBA biological aspect of ancestor; IEA electronic annotation

Genes annotated directly (3):
- CPNE3 (copine 3): involved in, IBA; IEA
- ERBB2 (erb-b2 receptor tyrosine kinase 2): involved in, IEA
- PTPRR (protein tyrosine phosphatase receptor type R): involved in, IEA

Further genes annotated to more specific terms (15):
- AREG (amphiregulin)
- BTC (betacellulin)
- EGF (epidermal growth factor)
- EGFR (epidermal growth factor receptor)
- ERBB3 (erb-b2 receptor tyrosine kinase 3)
- ERBB4 (erb-b2 receptor tyrosine kinase 4)
- EREG (epiregulin)
- HBEGF (heparin binding EGF like growth factor)
- MAP2K1 (mitogen-activated protein kinase kinase 1)
- MAPK1 (mitogen-activated protein kinase 1)
- MAPK3 (mitogen-activated protein kinase 3)
- MYOC (myocilin)
- NRG1 (neuregulin 1)
- RAF1 (Raf-1 proto-oncogene, serine/threonine kinase)
- TGFA (transforming growth factor alpha)

GO term: ERBB2 signaling pathway
The series of molecular signals initiated by binding of a ligand to the tyrosine kinase receptor ERBB2 on the surface of a cell. The pathway ends with regulation of a downstream cellular process, e.g. transcription. ERBB2 receptors are themselves unable to bind to ligands, but act as a signal-amplifying tyrosine kinase within a heterodimeric pair.
Identifier: GO:0038128
Synonyms: ERBB2 signalling pathway; HER2 signaling pathway; NEU signaling; receptor tyrosine-protein kinase erbB-2 signaling pathway
Parent terms: is a ERBB signaling pathway
Child terms with annotated genes: ERBB2-ERBB3 signaling pathway (8); ERBB2-EGFR signaling pathway (8); ERBB2-ERBB4 signaling pathway (5)
